trimethylaminuria
Saccharomyces cerevisiae S288C, Alliance of Genome Resources disease annotations

An inherited metabolic disorder characterized by the inability to break down trimethylamine and has material basis in homozygous or compound heterozygous mutation in the gene encoding flavin-containing monooxygenase-3 on chromosome 1q24.

Identifier: DOID:0080361
Synonyms: fish malodor syndrome; fish odor syndrome; FMO3-related disorder; FMO3-RELATED DISORDERS; stale fish syndrome; TMAU
Parent terms: is a autosomal recessive disease; is a inherited metabolic disorder
Evidence codes: IEA electronic annotation

Associated genes (1):
- FMO1 (N,N-dimethylaniline monooxygenase): implicated via orthology, IEA based on FMO3 (Hsa)
